Disease: dentin dysplasia type IB
Species: Caenorhabditis elegans
Database: Alliance of Genome Resources disease annotations
Description: A dentin dysplasia characterized by teeth with crowns that have normal morphology and roots that are short, blunt, and malformed, resulting in tooth hypermobility and subsequent exfoliation of permanent dentition starting in the second decade that has material basis in heterozygous mutation in the VPS4B gene on chromosome 18q21.
Identifier: DOID:0070705
Synonyms: DENTIN DYSPLASIA, TYPE IB
Parent terms: is a autosomal dominant disease; is a dentin dysplasia
Evidence codes: IEA electronic annotation

Associated genes (1):
- vps-4 (vesicle-fusing ATPase): implicated via orthology, IEA based on VPS4B (Hsa)
